# GDP metabolic process

Organism: Canis lupus familiaris
Source: Gene Ontology annotations
Aspect: biological process
Evidence codes: IEA electronic annotation

The chemical reactions and pathways involving GDP, guanosine 5'-diphosphate.

Genes annotated directly (1):
- LRGUK (leucine rich repeats and guanylate kinase domain containing): involved in, IEA

Further genes annotated to more specific terms (3):
NUDT18, GUK1, ENTPD4

Identifier: GO:0046710
Synonyms: GDP metabolism
Parent terms: is a purine ribonucleotide metabolic process; is a purine ribonucleoside diphosphate metabolic process
Child terms with annotated genes: GDP biosynthetic process (1); GDP catabolic process (2)
